# ccPL

Organism: Caenorhabditis elegans
Source: WormBase anatomy annotations

Embryonic coelomocytes

Genes expressed here (1):
- pnc-1 (nicotinamidase): WBPaper00045161

Genes expressed here: enriched, WBPaper00061651 (165):
eef-2, rplp-1, tct-1, pab-1, atp-1, F32E10.8, F26B1.1, hmg-1.2, C55A1.6, mps-2, Y69H2.3, ZK856.5, sec-61.A, hex-1, F47B8.8, rab-5, spp-15, ND1, spi-4, eef-1B.1, E01G4.3, aman-1, pck-2, C25H3.10, nbet-1,
pdi-6, far-1, R06C1.4, iff-2, K07F5.15, F28F5.4, Y73F4A.1, C18A11.1, ceh-34, W05H9.3, Y51H7BR.4, B0393.9, unc-122, dig-1, tag-273, eef-1G, C29E4.10, crt-1, cof-2, dylt-1, hot-5, ZK380.6, F19B10.13, cogc-6, C06A12.3,
T04B8.5, ZC116.1, Y40A1A.6, dab-1, ola-1, K07E3.4, far-2, F32D8.14, F35E12.10, ccg-1, C41G11.1, cpi-2, mig-6, chc-1, lbp-1, F56C4.4, amn-1, ZK686.3, cope-1, F41G4.8, Y116A8C.3, inos-1, C07G3.10, rpl-23A.1, cyp-33C8,
rps-16, ZK84.2, asns-2, sec-62, tap-1, galt-1, nurf-1, aakg-5, wrk-1, ndk-1, cubn-1, spcs-1, M106.8, clec-178, ant-1.1, lmp-1, F32B5.6, K02E7.11, rpl-7A, atf-4, W05B10.6, unc-83, T05E11.9, lgc-23, enpl-1,
gst-7, F58B4.6, ttr-18, F16B12.1, C55A6.7, eef-1A.1, gst-24, Y39B6A.5, syx-6, C14E2.12, lgc-26, icl-1, H01M10.1, sym-2, kbrl-1, aexr-2, pals-34, lgc-28, F58A3.4, F18C5.10, ttx-7, Y54F10BM.12, pgph-3, Y41E3.8, rpl-12,
wdr-37, R05G6.10, clec-145, F35C12.3, tmem-258, ttr-1, gst-5, lgc-24, dap-1, nrfl-1, F08B12.4, mfsd-12, F07H5.3, lbp-2, idpa-2, rpl-27, decr-1.1, erd-2.1, K08D8.6, pyk-2, cup-4, rpl-17, Y61A9LA.7, spcs-3, cpi-1,
aldo-2, T20F7.5, T20F10.2, F19C6.4, F01G12.18, F38B2.3, F18A11.3, T19C3.5, spe-48, ZC513.7, lgc-25, E02H4.4, pdi-2, srw-12, ZK593.3

Identifier: WBbt:0004559
Parent terms: is a coelomocyte
